GO term: signaling receptor inhibitor activity
Species: Canis lupus familiaris
Database: Gene Ontology annotations
Description: Binds to and modulates the activity of a signaling receptor.
Identifier: GO:0030547
Parent terms: is a signaling receptor regulator activity; is a molecular function inhibitor activity
Child terms with annotated genes: transmembrane receptor protein tyrosine kinase inhibitor activity (1); acetylcholine receptor inhibitor activity (7); receptor antagonist activity (13)
Aspect: molecular function
Evidence codes: IEA electronic annotation

Genes annotated directly (2):
- C1QTNF5 (C1q and TNF related 5): enables, IEA
- CDK5 (cyclin dependent kinase 5): enables, IEA

Further genes annotated to more specific terms (21):
- A0A8I3NJ68
- A0A8I3RYY8
- AGRP (agouti related neuropeptide)
- ASIP (agouti signaling protein)
- DKK1 (dickkopf WNT signaling pathway inhibitor 1)
- DKK2 (dickkopf WNT signaling pathway inhibitor 2)
- DKK3 (dickkopf WNT signaling pathway inhibitor 3)
- DKK4 (dickkopf WNT signaling pathway inhibitor 4)
- DKKL1 (dickkopf like acrosomal protein 1)
- FST (follistatin)
- GPIHBP1 (glycosylphosphatidylinositol anchored high density lipoprotein binding protein 1)
- IL1RN (interleukin 1 receptor antagonist)
- LRPAP1 (LDL receptor related protein associated protein 1)
- LY6E (lymphocyte antigen 6 family member E)
- LY6G6D (lymphocyte antigen 6 family member G6D)
- LY6H (lymphocyte antigen 6 family member H)
- LYPD1 (LY6/PLAUR domain containing 1)
- LYPD6 (LY6/PLAUR domain containing 6)
- PTPRB (protein tyrosine phosphatase receptor type B)
- WFIKKN1 (WAP, follistatin/kazal, immunoglobulin, kunitz and netrin domain containing 1)
- WFIKKN2 (WAP, follistatin/kazal, immunoglobulin, kunitz and netrin domain containing 2)
